Ssr3
Mus musculus, miEAA, NPInter mature

microRNAs (6):
- mmu-miR-377-3p
- mmu-miR-374b-3p
- mmu-miR-376c-3p
- mmu-miR-101a-3p
- mmu-miR-382-3p
- mmu-miR-101b-3p
